toxoplasmosis
Mus musculus, Rat Genome Database disease ontology annotations

A coccidiosis that has material basis in protozoan Toxoplasma gondii. The parasite effects most genera of warm-blooded animals, including humans, but the primary host is the felid (cat) family. Animals are infected by eating infected meat, by ingestion of feces of a cat that has itself recently been infected, or transmission_by mother to fetus. The symptoms include bilateral, nontender cervical or axillary lymphadenopathy, fever, malaise, myalgia, hepatosplenomegaly, anemia and leukopenia.

Identifier: DOID:9965
Synonyms: disseminated toxoplasmosis; Toxoplasma gondii infection; Toxoplasma gondii infections; toxoplasmoses
Parent terms: is a coccidiosis
Child terms with annotated genes: congenital toxoplasmosis (1); Cerebral Toxoplasmosis (1); Ocular Toxoplasmosis (5); Animal Toxoplasmosis (16)
Evidence codes: IMP mutant phenotype; ISO sequence orthology

Genes annotated directly (4):
- Il27 (interleukin 27): IMP PMID:22981537 | susceptibility, IMP PMID:31548322
- Nfkbia (nuclear factor of kappa light polypeptide gene enhancer in B cells inhibitor, alpha): exacerbates, ISO PMID:12626571
- Bax (BCL2-associated X protein): ISO PMID:24812878
- Ucp2 (uncoupling protein 2 (mitochondrial, proton carrier)): susceptibility, IMP PMID:11101840

Further genes annotated to more specific terms (21):
Ccr2, Foxp3, Cd209d, Il2rb, Mir146, Hspd1, Il6, Nfkb1, Nod2, Rorc, Sting1, Anxa1, H2-Aa, Il17a, Nr4a2, Ido1, Il21, Il23a, Ldlr, Il10, Ccl5
